# MECOM (MDS1 and EVI1 complex locus) (part 3 of 3)

Organism: Homo sapiens
Source: TFLink, small- and large-scale evidence

Targets, continued:
FASTKD4, PHACTR2, MYBL1, TFPT, HSPA1A, CTNND1, PMEL, CEBPG, RPS3, SPRYD7, SCAMP2, RPS25, WDR43, RNF14, EPHB3, MCOLN3, HYKK, OSBPL11, CACNG8, NCMAP, SLC26A11, RBM34, DNAAF3, TMEM63A, SOCS2,
NPAS3, CYP3A5, SEPHS1, MTMR9, FAM174A, PSMD6, PIGO, SEC23B, XTBD1, NMT2, KANSL1L, IQCB1, SNRPE, LRIG2, AHRR, TBCD, CNTD1, GXYLT2, ANKRD36C, TARS2, SCRT2, ZNF518A, CAMK2D, STRN4, ATXN2L,
STX8, CEP112, PLRG1, ELF4, SFRP5, COG1, DPP7, SPACA9, ARHGEF33, KCNT2, EFHB, RAB7B, TEKT5, LRRC3B, RNASE2, OSBPL10, TMEM144, ZBTB9, FKBP11, PGLS, CDR2, GJB3, PLCB2, MXD3, AHR,
ZNF266, STIL, PRKAG1, WASHC3, RHOBTB3, MARS1, PLCE1, NHSL1, MYOZ3, KIF20B, RSPH14, RHOC, RLIG1, ADAM28, RPS23, HMOX1, NGLY1, SLC71A1, PIGW, FAM89A, SLC29A1, MAN1C1, LHPP, MC1R, SPATA7,
MYL5, COX19, PNPLA8, SLC43A3, PPP6R2, MAPT, TNFRSF10A, TMPO, HASPIN, AGO2, COQ9, NXPE2, HPS1, GTF3C3, TUBB2A, CACNA2D1, CLASP1, HAX1, TMEM167B, MPHOSPH6, FCHSD2, MTERF3, PTMA, GGA3, CHRD,
OLA1, SH3YL1, CADM1, GPI, ATF1, ETF1, PLEKHH1, TJP3, FOXJ2, TLE2, PKIG, ICAM1, TIMM9, FAM86C1P, ELMOD3, DNA2, EXOC3, VCL, TUBGCP6, RAD23B, VEPH1, ZNF410, LARP4, CPXM1, SENP8,
HIPK3, NTHL1, S1PR2, CTSC, EIF2AK3, ZCWPW1, SAXO4, CASKIN1, METTL15, CDC45, RNASET2, CFL2, SELENOT, TMEM123, UBE2B, CHMP2B, SELENOW, C3orf86P, CCNK, LINC03040, ERO1B, ZNF451, ZNF134, SH3BP2, BRIP1,
SLC38A7, DOCK11, GBGT1, CEP44, UTP6, H3-3A, NCOA6, BRIX1, TRAPPC10, GET4, USP30, EIF3D, PI4KB, SERPINF1, SIRAL2, PEX16, FAM193A, TRAJ23, SMIM24, MSL3, COLEC10, ZNF835, ISG20L2, INSIG2, LIN7C,
CENPC, PCNX3, KIF13A, ROGDI, TAX1BP1, CD33, ADAD2, INSR, TP53RK, TRPC1, ADORA3, EIF2B1, MS4A4A, CCDC61, SCAF1, GPBAR1, PTEN, EWSR1, ELK4, PAXX, THAP1, BRPF1, ATPSCKMT, CPEB4, ZBTB20,
ING3, ITGA1, ASNSD1, EIF3F, ZFYVE1, PLD2, PLD3, NDUFS3, DRC3, CSGALNACT1, TMEM256, RPL21, UBAC1, PPP1R36, EPB41L1, STXBP1, CSRNP1, SLC9A3, ADAT3, LILRB1, PGS1, SDHC, LRRC74B, PPP1R12A, ZNF683,
COL23A1, CLBA1, ADAM10, ZNF548, DNAJC5, CYP2D7, CDK5RAP2, TRAV30, POC1B-GALNT4, SMC1A, C11orf71, UTP11, CLCN7, AGO1, ATG7, GDA, DNAJB7, BIRC2, SPAG1, PPP4R4, GNAI1, PATL2, TMEM131, GFM1, SRSF9,
LYN, PTP4A3, CACTIN, SPN, POLR2H, PPRC1, BCL7B, GSTO1, PGR, MANBA, DNAJC25, DIS3, SOS2, CEP350, CD2AP, ADAM19, ATP2A3, THOC6, SENP3-EIF4A1, OSGEP, PPFIBP2, DDX50, RPAIN, PCED1A, ELAVL3,
PITPNC1, TG, RPS6KB1, RPS24, POC1B, NFATC3, DECR1, PAAT, PRMT2, ASH1L, RCAN3, PCNX4, ZNF490, TBC1D7, MTMR4, GOLGA4, PSMG4, THRB, TMEM232, CCDC13, CRACR2A, SETMAR, LIN7B, SYTL3, SENP5,
EXD3, NBEAL1, SMIM29, TXNDC12, STYX, APC, HNRNPAB, S100A16, ABCC5, ARMC3, ATP5IF1, MAP2K3, TIPE2, CORO2B, RAN, DHX40, CNOT7, ZNF500, RAB3IP, NOCT, MISP3, FYN, GJB2, MCF2L2, MATR3,
MRPS33, PRORP, MOV10, TIPE1, IFI35, EXOC5, PDCD1, DAB2, NUP62, C14orf93, EGR2, DAB1, DVL1, COPS9, EDIL3, CAVIN2, CDC42EP3, DZIP3, ID1, SLC1A5, SH2D2A, RCC1, GAK, PACSIN2, SLC1A4,
HDHD5, PARP2, GSDME, MEN1, ATG16L1, FGFR1OP2, CD22, ZFC3H1, CALN1, CD164, ZWILCH, MAP4K4, TRGV2, SLC16A1, TRBV6-7, MTPAP, ZNF263, DARS2, VRK1, NDUFB11, TMEM222, USHBP1, CDC26, ZNF408, TPI1,
C14orf119, C3AR1, IFT46, MRGPRX2, ZNF474, SLC39A6, APEX1, MRPS11, HMGB2, MRPL36, S100A12, RNASEH2B, CALCA, CATSPERG, LILRA1, QTMAN, CCL4, ZNF442, TTC19, RAD23A, IRF9, KLHL23, NAMPT, G2E3, KRR1,
COA8, HADHA, MYO19, PPP1R16A, XIAP, CWF19L2, PDLIM7, JADE2, DUSP19, PDIA4, SIGLEC14, PXMP2, MARCHF1, PAIP1, MFSD6, ARHGEF37, MTHFD1, EFR3A, MTG2, GNGT2, ZMYND8, SIGLEC6, ARRDC4, SETD4, PEX11B,
BRCA1, KLLN, CPD, MPZ, CDC42BPB, ITGA3, RFC3, FMNL3, ATG16L2, BICRAL, VCP, CLU, SMCO2, TSLIG3C, DYNC1LI2, CCDC14, HSF1, RNF146, ZNF462, NME4, LYPLA2, APOBR, RAC3, SLC41A1, WRAP53,
DDX41, LUC7L3, UPRT, PHF10, METTL22, IL17RA, LCN6, BRWD3, VKORC1L1, CLDN1, LRRC37B, FBXO38, PRSS2, SF1, CUEDC2, ANKRD49, STXBP5, TTYH2, SLC35B3, EDEM2, BEGAIN, SLFN13, SENP7, WDR74, CCDC174,
CENPH, NDUFS5, TAX1BP3, LIMA1, MAFF, RPS14, CCL23, RRAGC, MSANTD2, CDO1, TET1, VWF, SUN1, C22orf46P, C8orf58, OAS3, WWOX, TXNL4B, GON4L, RAB8A, ZNF280D, THAP8, RAB11FIP1, ACAP2, NDUFS8,
FBLIM1, SLC60A1, MGAT2, ENG, C15orf40, THRA, ADAT2, GFY, GDI1, DAB2IP, NANOS1, AIRIM, PGBD3, KXD1, BEST3, TTC31, RNF24, ZFYVE26, ARAP2, RCN3, CPSF6, RPS27L, BRSK1, SCMH1, LYRM7,
EYA1, STIM2, DRG2, RGS9, TXNRD1, RINT1, TFEB, CTIF, GPR107, S100A6, FASTKD2, DCTN4, QPCT, FST, ZNF33B, KLF7, TMEM91, NUS1, INO80C, APBB3, NDUFB9, NRIP3, VPS8, PRKCH, CCDC87,
FKBP8, MOSPD3, AXDND1, GLCCI1, CCDC71L, DPCD, RAPGEF5, PDPN, ZBED3, ASAH2B, NIPAL2, AGPAT1, STPG1, KIF3A, ZNF512B, SPTLC1, CBLN1, CNIH4, DEGS1, FXYD5, MROH7, SS18, SAXO2, CXCR4, TDRD3,
NPLOC4, PIK3R1, RSPH1, RMP64, NASP, ATP7B, NCR3, PSPH, ZSWIM7, SRD5A3, ANTXR2, GEMIN8, VPS33B, PDE6D, DYNLRB1, DHX33, THOC2, C1orf52, FOSB, ISCA2, ANKRD24, ZNF557, ATP6AP2, ST18, PNISR,
C11orf52, ADK, IFT80, ZNF554, NDUFV1, LAMTOR5, DLGAP4, LUC7L, ARRDC3, DEPDC1B, GPSM3, ACSL5, MOB4, MBP, HOXA3, VPS13B, TRIM14, NR4A1, IGF2BP3, PNMA1, ANXA6, YTHDF2, EIF1AY, WDFY1, ZDHHC11,
PLOD1, TRIM3, MCAM, TRBV27, PITPNM1, OSGEPL1, RNF125, H2BC21, GP9, PPP4R3A, ZNF34, FBXL20, LASP1, EVI5L, HLA-DOA, SDC2, GSTT4, DBNDD1, A3GALT2, GAPT, SGMS2, GPR34, FKBP7, SPRY2, IGLV3-19,
MTMR7, SLAMF6, MINDY3, RAB44, COX4I1, GUK1, HOXA1, CLTB, USP3, SETD3, METTL13, PEX2, OS9, WDR1, SLC9A5, RNF138, WNT5B, CTPS1, BUB1B, TTBK2, F2RL3, RBBP8, OSTC, MAU2, TBC1D17,
BNIP3L, MAP3K5, SOX6, NMB, HLA-DPB1, BTBD7, SCN2A, CARINH, H6PD, UQCC4, GLB1, RNF220, SERP1, SCG5, PCMT1, KMT2E, TMX1, PKN3, NAXE, PCDH9, CPLX3, GNAI3, HSD17B2, SLC33A1, SYNCRIP,
NKAIN1, AKAP3, KNSTRN, LPCAT4, C12orf43, MYO5A, DLG4, MED15, CDH26, C5orf34, FCGR1BP, SVBP, EBP, BCL2L1, METTL26, ZNF724, HIVEP3, SMARCD1, ARHGEF9, SREK1, NBR1, TARDBP, SLF2, POPDC2, SV2C,
NOL12, SESN3, MEX3B, SEPTIN7, MTFR1, MGST2, DLL1, KLF10, HOXA6, ARHGEF2, FSCN3, ZNF234, POC1A, SNRNP48, DNAH7, KCNIP2, IPO11, ZFHX2, CNIH3, PPP1R13L, JUN, PDP1, CGB1, FTO, QSOX1,
FKBP1A, GFRA1, TAS1R1, EGR1, ATRNL1, ATP13A2, ANKRD13C, TM9SF1, CLDN11, AGPAT3, CMSS1, METTL1, SAT2, DOK2, CLK1, SLC52A2, DIDO1, MCTS1, CFAP77, ERV3-1, BCAS1, NEIL3, TFB1M, EEF1G, COG7,
LRRC73, NRXN1, ELF3, EXOC1, CLTA, HSP90AA1, EEF1D, TRPC4AP, CMA1, VPS13A, MYOM2, MSANTD4, ENOX2, TSLP, ADCY7, KCNK17, C3, RXFP1, POLR2J3, TACC2, NUDT17, FAM193B, ZNF540, P4HA1, METTL9,
IFITM1, ZNF446, PLCD3, EEFSEC, UHMK1, ELOA, F2RL1, PHOSPHO2, NFX1, SLC25A35, VOPP1, ATAD3A, RANGRF, TRGV3, MAP3K20, TMEM115, CPLX1, PCDHB9, RAB3A, GALNT2, RTKN, MICOS10, BCL2L11, NEK7, GID8,
ACAD8, KIFC3, IGFBP7, CPLANE1, DDR1, IQCH, ABHD12, STAT5B, EIF3G, TRMT10A, GMEB1, SPIN1, MED4, PTPN9, WDR87, OR51Q1, ENTHD1, PIGBOS1, ZNF471, CTSD, DQX1, IL12RB2, IFT25, GALNTL6, SETD5,
ZFAND2B, ACADS, ZMYM6, PLSCR4, ATP1A3, CRAMP1, RBAK, NF2, SPP1, MMP11, RMI1, FYRD1, TPM4, NIPA1, RNLS, SGSM3, ARRB2, ERAP2, TRNAU1AP, PSMB6, DCAF12, SMYD4, SLFN12, ATP1B1, BSCL2,
PNO1, ANK1, DNAJA3, ACAD9, TTC32, DAAM1, SEZ6L2, STARD13, YME1L1, NOXA1, TRIM65, CRYZ, ATP6V1G2-DDX39B, ITGB8, CYP2W1, PPP1R3B, PMFBP1, TPGS1, EXOC4, RNF135, PGBD2, CEP70, ITGAE, ADIPOR1, LONP1,
TTL, RNF121, ZNF107, ASCC1, NUDT4, DMAC2L, ZNF425, TRBV13, TBX3, CNKSR3, ENY2, SLC39A9, TADA2B, CASP4, S100A4, FSBP, TKT, ABCB9, ADAMTS10, HSPBP1, ITPKB, SWT1, MAP1S, HAGH, SLC25A25,
RDH10, MYCT1, SRPK2, GIN1, TCTN1, CYTH4, FBXL5, APOO, DGAT1, MS4A14, INPP4B, NPC2, DDA1, CDC42BPG, TSN, FAM53C, ACY3, ZSWIM8, CLDND1, ACKR2, ATP2C1, HOMER1, EEF1B2, C17orf100, SYVN1,
DTX4, VAV3, TRIOBP, ARHGEF7, KIF3C, PPIL2, TMEM170B, PIERCE1, ACTA2, TENT2, SLAIN1, DECR2, ZNF599, PI16, BCL2, ZNF511, FGFR1, TUBGCP2, LGALS8, NIP7, SLAMF1, ENSA, CEACAM4, SNX18, UEVLD,
AMPH, DHFR, CCDC6, GLRX2, GLRB, SLC9B2, OTUB1, GRPEL1, PEX6, H2BC11, RCE1, CCDC51, ZBTB21, HSPA6, BNIP2, SNTB1, ARK2N, IL17RB, BICD1, ARL4A, GSK3B, FBXO32, PARD3B, VMAC, TMEM243,
HMGA1, PKM, CMPK1, KAT2B, SCRN3, TBC1D19, RHOT2, WARS1, NPRL3, LCMT1, GMPPA, DDX55, PWWP3A, SURF2, BAIAP2L2, CFAP141, NSUN3, RBM6, PEX39, PTP4A1, RRAS, PRR4, DMPK, SLC50A1, INTS2,
GET1, TMEM165, HNRNPUL2-BSCL2, TAFA2, RASSF1, VPS41, USP53, BMI1, NSMCE1, LENG1, GTF2H1, PTCD3, TMBIM6, SSR3, IARS1, TEX22, PDZD2, ARL8B, TMEM260, WASHC2A, FBXL13, SANBR, TTC21B, FNTA, ST3GAL4,
LYST, TMSB4Y, CCNF, PMS1, TPD52L1, SLC41A3, CDC50A, FKBP10, SPIN2B, NLN, MGAT4B, PDXDC1, RNF122, ARHGAP30, LRP10, HCRTR1, RELA, PRKCD, RANBP9, TOR1A, SIRT5, OR52M1, LPCAT1, FAM53B, SHKBP1,
NAGA, PSMC1, TRIM16, NUP133, IQGAP2, HEPH, TRIM8, AP2A1, MRPS30, SARAF, TGFBR2, SPIDR, BEAN1, KLRC2, DDI2, TBC1D15, TTLL11, DIPK1B, CPLX2, TMEM38B, PYCR2, CHMP4C, MYH10, PLXND1, ZDHHC23,
MITD1, NCF2, SEC14L1, SLC9A7, NLRP7, POLR1E, SMARCB1, PDCD5, SH3BP5L, ADD3, ZNF688, B3GNT3, AHSA2P, RHOF, TTLL4, KDM4B, VDAC2, RNF38, CALCOCO2, DRC12, UBE2F, C1QTNF6, RBBP9, LRATD2, KDSR,
TMBIM1, TMEM70, TNIP1, DLD, SLC44A2, MT-ND4L, SLC66A3, BRD4, OXA1L, OSR2, LIFR, TNFSF13B, EXD2, DPY19L2, SACK1H, HCCS, ADGRE3, SNX17, PSME3IP1, POLR2G, KAT6B, OGN, NLRC3, ASTE1, M6PR,
ICE2, HIBADH, CCNL2, TRAPPC2, ANKRD16, RAB4B, CIMIP6, STARD4, MTERF1, RNF114, PSMD7, TEX19, TGFB1, AGPAT5, KLHL21, MDC1, IGBP1, NUDT6, PRRT2, UBTD2, NTNG2, GPN1, PAX5, FADS2, PLA2G15,
EFNB1, UVSSA, MAF1, PARP6, TARS3, CACNB2, TMA7, GOPC, STK17B, ZNF699, SPATA17, PKD2L2, WDR47, LLGL2, LPIN1, PDE6G, DHRS3, FXR1, ORC6, PADI4, TMEM154, RHBDF2, RUBCNL, KDM2B, PSME2,
WDR26, COPE, FAM110A, TBL3, SLC4A2, POLH, MSN, HSD17B4, TSEN34, TTC39C, CDK2AP1, HNRNPDL, IL2RG, RALGAPB, CNR2, NAA20, TINAGL1, MEAF6, ECE1, UPP1, TIMM44, ZBTB5, OTUD7B, UTP23, ST6GALNAC6,
PLK5, EIF4G3, HDHD3, SPAG7, PNPT1, MFAP3, MTCL2, L2HGDH, NDEL1, CRY2, PLD4, ZNF398, SPRING, MBTPS1, GNAI2, FAM187A, SBDS, KDM2A, SNTB2, ADRA1B, PIN1, THADA, CMTM2, TLE6, DRAP1,
CRKL, ALDH4A1, FOXK2, COMMD5, CD63, ZNF420, AATF, PNMA8C, SRSF6, ZFP1, KHNYN, DOHH, ZNF35, MFNG, MMS19, ASXL2, SPPL3, XPOT, RNF7, GPATCH4, TRMT1L, MMD, TRMT44, RASGRP2, UBE2E3,
DUSP13B, CCDC110, KLHL28, NPY1R, ANKRD37, AGT, NXT1, POLR3A, CHERP, POLR3E, IRF5, POLD1, THSD7A, VPS13C, GGA2, LMBR1L, CPT2, AP1S2, CPNE8, CLDND2, ARMC8, SASH3, NDUFA10, SH3RF2, ZFP62,
BICC1, YRDC, KIAA0513, NUDT22, CAPZA1, HLA-DPA1, CKB, GVQW3, GRN, FAM219A, ZNF30, RING1, KLRK1, MICU3, RGL2, CCDC159, SPACA6, CYB5D1, ALG11, KRT8, CCSER2, MCEE, NUP50, SLPI, SLC23A2,
CLPB, ZNF367, CGREF1, CATSPERD, MRM1, SIK3, H2BC12, BAP18, NOP53, XDH, C21orf58, ATPAF2, PDCD2, ZNF251, LACTB, PPP1R2, PGCKA1, TTC17, MTMR10, ING2, PAF1, PLEKHG4, PACSIN3, HBEGF, ZNF19,
NR1H2, SNRNP25, GPRIN2, HCFC1R1, DDX31, MYO1B, RNF139, SS18L2, UBAP2, TMC7, KIF2C, BET1, SLC2A9, ULK4, ZNF428, TMCC2, NAA15, EMILIN2, ANXA7, TM4SF4, GPR160, RBM5, IP6K1, SLC25A38, MPND,
SALL2, POGLUT1, TRIM22, CNGA1, MET, RAB21, ENAH, TRIM26, ATP11A, NRBP1, ZNF521, FBXO5, OCIAD1, SLC44A1, IGLJ3, VSTM4, DHX16, HDGFL3, ZNF274, USP17L18, ARHGAP23, LYRM9, MTX2, CARTPT, ATR,
SCAND3, SEPTIN8, CAMLG, KIFC2, SERPINE2, IGFN1, SELENOH, WWP2, NLRC4, PCDH12, NIFK, BET1L, SLC25A37, GOLGB1, PIGM, ZNF721, TUT4, CCDC191, RASSF4, RTF2, NUDCD3, ATP5MK, TRADD, NFATC4, SDC1,
ANKRD34C, TYW2, TUBA1A, USB1, UNC79, MAMDC4, SAMD8, RC3H1, GPR21, ID3, ARMH3, CMTM3, P2RY1, TAS2R41, LHFPL2, CARNMT1, SHQ1, UCP3, MRPL55, RBM4, RLF, CCDC39, TRA2B, FNIP2, DPP8,
ZDHHC1, CCDC192, HDIP1, CRNKL1, BRPF3, ESCO1, RALGAPA2, PTGES3, MED12L, RNASE4, PAPSS1, ZNF346, TMEM250, BMF, MAFK, ACBD6, HFM1, ICE1, SMARCA2, ACTN1, PALD1, SLX9, STAT3, CLN5, CFAP36,
ANO10, LIAT1, LDAH, RCBTB1, COPB2, TRBV20OR9-2, PRDM2, TGDS, ZMYM5, IRAK3, AFG2A, TLCD1, GSK3A, MGAT1, PTP4A2, ZBED5, COPS3, CCR10, LEPROT, SNAP47, NOP10, IL18BP, C4BPB, NOL9, TSLIG3A,
NCKAP1L, LARGE1, RUFY1, CEACAM21, HTD2, ZBTB25, LDHB, DEFB123, LYSMD3, MRPL48, NOP16, MTARC2, KDM4C, DALRD3, SWAP70, HSD17B1, EFHC1, DOCK3, SLA, KANSL3, CDC123, APBB2, IFFO2, ZNF616, ZNF774,
NDUFS7, SLC46A3, PTPRA, GSTP1, CARD6, SP2, RCOR3, MBD6, SLC38A11, PCOLCE2, PFDN5, SUPT20H, ABHD18, KCNE1, PPP1R3F, DDX27, TIGAR, ABHD11, MYH11, SLC19A1, WDR45B, NCKAP1, TXLNG, RNF43, HPF1,
ZFAND5, STXBP4, RRP15, PAM16, MPP7, FOXO3, ATP5MF-PTCD1, POLR2J, CACNA2D3, RAG1, DNAJC28, LARP4B, CFLAR, TMCO1, ZNF7, SPIRE2, NOP58, SPRED3, DOCK2, OSCP1, ATAD2B, KIAA1191, RABGGTA, KCTD13, DESI1,
IL5RA, NCOA5, CLCC1, TNRC6B, TTLL7, CSNK1D, NATD1, NSMAF, ZSCAN26, INIP, HK3, KCNG4, PLCG1, CLRN2, FAM170B, STRIP2, ZFYVE21, ZNF512, LDHA, ERICH1, NDUFA7, GIMAP2, ACP3, SNRPA, MEI1,
ACAT2, GMNN, SNX5, TRIM10, ALG10, SRRM2, TSPAN32, NCF4, CFAP119, IARS2, STOML1, TSSC4, STIP1, PDAP1, RANBP1, BCAT1, MGAT3, MFGE8, CUL1, NAGPA, SNX16, SLC25A29, IRF2BPL, ZNF497, PSMD12,
PDE7A, AUNIP, CKLF-CMTM1, EPM2AIP1, NSMCE2, MED16, SNX13, TRIM13, GMPS, PSMC5, EPB41L2, NAB2, NFKBIZ, COMMD9, TRAV13-2, HNRNPA3, CNST, NUP188, CNRIP1, RRP36, NID2, STK32C, DNAJB2, GMCL1, CYP4X1,
CES1, TMED7, PLA2G4C, GPATCH2, JMJD7, WDTC1, RBM43, MCPH1, DDX1, ASB2, PTPN11, EPB41L5, ZMIZ1, TAP2, PALM2AKAP2, IQSEC3, HLA-A, CENPU, NECTIN2, CCDC59, ARF4, LNPEP, WDR76, FCRL6, KDM4D,
LBR, C4orf46, SLX4IP, C15orf62, BROX, PARP11, ECPAS, HSPA13, GDPD4, MAP3K7CL, PDE4A, KIAA1586, SDCBP, MED28, TPT1, SMG8, NAE1, MRPL12, APH1A, ZNF780A, S100A2, DNAAF9, CYCS, DCP1A, EPS8L1,
ARMH1, SLC30A5, PPP1R12C, PSMB10, PIK3R6, SCAMP1, PLEKHA3, ATPAF1, SCNN1G, ARHGEF39, DHRS12, SYNGR1, TCIRG1, IL7R, DBI, POLR3K, FANCC, CCR6, EIF4A3, MILR1, HOXD8, BTBD19, GCSAM, ABL1, SRGAP1,
DNAJC10, GINM1, ZBTB17, CHMP7, DPY19L1, TASP1, SMG5, CHCHD5, URB1, FANCL, BCKDK, CDCA5, AMBRA1, SLC12A6, ARHGAP22, RASSF7, C1GALT1C1L, ZNF350, RBFOX1, CTDSPL2, URB2, SLC4A4, GCSAML, SEC24B, GSPT1,
IL10, STAM2, DHFR2, NLGN1, LAMA2, MAZ, ABCG5, KCTD7, ZBBX, TRPM4, CHRNA5, RNF41, EXT2, UBE2V1, CAMK2G, PTPN6, NECAP2, FNIP1, LRRC75B, ACAT1, ZMYM4, RAD50, RUVBL2, PSRC1, GUSB,
SIK2, TMEM143, CASP8, PRKDC, MFN1, POU4F1, SLC25A39, NKX3-2, USP33, SKIC8, ALOXE3, POLR3F, SLC4A1AP, ADCK5, CLEC18B, EGR3, DPP4, LYRM2, UBE2K, ANKRD55, SETD1A, PLIN2, ISL2, PLEC, PPFIBP1,
LRCH3, LRP1, RIOX2, DYRK1A, PAN3, TP53AIP1, CRTC1, FA2H, CALM2, DDX60L, YEATS2, GGA1, PHF19, ACTR8, ZBTB10, SLC22A4, ZNF526, ZNF561, DHX36, RNF103, MED31, ZNF396, CCL19, SPMIP4, EFL1,
FURIN, TACC3, TLNRD1, HABP2, EZR, FIGNL1, CWC27, ZNF174, POMT1, BIRC5, AGFG2, ZNF771, SIPA1L3, ZNF652, C1orf105, ARHGEF3, CFAP69, TLDC2, GPR65, TIGD4, AGAP5, DCAF17, ELMO1, EPRS1, IBA57,
RABEP1, OGDH, DTYMK, LRRC8B, ELN, PLCH1, IGHMBP2, MPHOSPH9, KIAA1958, PES1, MFF, GRIN3B, KMO, UBA1, SHCBP1L, DTD2, RPL24, PLEKHG2, MEAK7, JMJD4, IGLL1, GFOD1, ESRRA, RAB27B, HSP90B1,
SNRPC, SPECC1L, MORN2, MICOS10-NBL1, RAB2B, PYROXD1, BLOC1S1, ALPL, UBXN2A, SH3BGRL, ELAPOR1, FER, LIMD2, GSE1, ALDH7A1, IGSF9, GPN2, FBXO9, THAP10, MIB2, ATP6V1E1, KIF26B, FREM1, TXLNB, CITED2,
PEX14, PRR13, PARL, HHAT, FAM227B, OLIG1, ALDH1A2, MAGI2, HIP1R, THTPA, FLT1, TIMP2, WTAP, TMEM198, RHOV, TXNRD2, C16orf46, NDE1, TAB3, NSUN2, NME5, ATXN7, PHF12, SLC31A2, VPS37A,
TCF7L2, TMEM121B, NDUFB1, EXOC2, ELOVL3, CYTH1, RBCK1, CHAC1, CDK2, GPR141, NAP1L4, HOXA11, RHOG, CBL, TRIP11, PRIMPOL, PHTF2, HSP90AB1, MAN1A2, RPS27A, MRPL57, MRPS10, NES, TRAPPC8, HUS1,
REXO4, HNRNPC, DHRS1, WASF1, UFSP1, BFSP1, TAF5L, PPP3CC, UBA5, ANKAR, SUN2, HBS1L, SIAE, SLCO4A1, EIF2AK1, ANKRD6, DVL2, LHFPL6, SCAMP4, FAM120C, NOP56, MFSD8, DCAF16, SMURF2, RAP2A,
MBNL2, PDCD7, ZNF821, SLC15A4, PHC1, CHD1L, VGLL4, HOXC4, ECHDC3, COX20, ACER3, MXD1, MSL1, PRR11, ZNF655, WNT1, DHX29, SNX21, HIF1A, CYP2E1, PHB2, LAMTOR3, HEXA, RPS19BP1, APOLD1,
MCM5, HEATR1, STK11, RBBP4, PGBD4, ASNS, FRYL, NT5C, TMEM74B, SF3A1, ZNF117, RPGRIP1, CHN1, GALNTL5, DESI2, OR2T11, PGM2, EGR4, G6PD, SELL, LIMK1, ZFPM2, BGLAP, PYGO2, MPP1,
TFE3, TMEM134, RAD51B, PER2, EIF3K, ELK3, ATP6V1F, ENDOV, GOLGA3, NEB, AKR1B10, HSPB6, SCAND1, CNOT10, TRMT61B, PCLAF, NHP2, ZKSCAN3, KCNJ2, NBPF12, NCEH1, TMEM105, HEATR5A, FKBP3, B3GNT4,
ACY1, PSAT1, ADARB2, TRNP1, DSN1, TICAM1, VPS18, PPP1R12B, TCP11L2, MESD, WDCP, SEC23A, NOL4L, PLCXD2, WHR1, TPH2, PLPP6, OAS1, TPGS2, RPF1, COL9A2, GLUL, IL1RAP, P2RY8, VRK3,
EDEM1, WIPF2, DNTTIP2, ISCA1, RWDD1, NELFCD, ZNF611, KMT2C, NUP155, CLPP, TAF6L, SLC9A1, PACS1, TAB2, SLC35F2, LOC441493, BLOC1S5, NDUFAB1, CD86, GAPVD1, TGOLN2, SIRPA, NAPRT, HIVEP1, BDH1,
CCND1, FUOM, DOLK, CCDC137, USH1G, SMG7, ATF7IP, B4GALT3, SREBF2, USP49, PPP1R8, PSMD1, SP110, MOB3B, PLA2G4B, H2AC4, ROBO4, ZSCAN22, ARMC5, SOCS3, CARD8, RPLP2, MAD1L1, ORC1, ACOX1,
MORC2, SLC39A8, LIG4, CCDC146, TSEN54, PIGG, ABHD1, EAF1, THOC7, DLEU1, SLC7A11, SMG9, SLC25A11, CLEC12A, DCPH1, OTOP2, GNA12, BUB3, STAU2, TJP2, CENPI, LRTOMT, RPL3, CFAP157, RASD1,
KAT5, HACE1, NABP2, BAG5, CTSO, TSC1, LRRC70, ASCC2, RSAD2, LAGE3, PTCD1, ACTL6A, CYB5D2, ABCC2, ARVCF, GTF2E1, DCTN2, RAB30, CEBPA, PDSS1, CHLSN, KRT13, LDLR, CLDN4, CEACAM3,
TGFBR1, ZNF668, ABHD10, RCHY1, HIRA, POLR1A, DENND6A, TPX2, GNAT1, SMARCC2, DOCK8, ZNF189, CHP1, LCA5L, TARS1, SERPINB1, CYB5R3, RPL37, DRC8, TPCN2, CRYZL1, SCUBE1, CHD7, ALAD, TNFRSF21,
ADGRV1, RTP3, INCENP, RCC1L, GABPA, GRAMD1B, PPP1R9A, IDNK, EIF3H, MTPN, IL40, ATP9B, ANTXR1, CIAO2A, RDH13, RANBP17, PKD1, MYNN, CXCL2, TMEM168, NRG2, TMED10, PSTK, ATP5ME, SAP18,
KCTD20, CDON, SLX4, CSMD3, GPN3, CR1, MACROH2A1, EPG5, CRLF2, HDAC9, TM4SF1, ARHGAP29, PREB, OAT, CLSTN1, PROCR, USP7, PCBD2, SEMA6A, PLOD3, ZNF705A, ZNF45, PTRH2, H2BC15, CSKMT,
PRKAA1, PACSIN1, MTHFR, MBD5, ATG14, KDM5A, SMUG1, SPDYC, MYB, SUMO2, COXFA4, SNF8, DSTN, CLPTM1L, EVI5, UBXN2B, MGRN1, SHARPIN, EPHA6, LACC1, MIF4GD, TATDN3, ECM1, FBP1, UBE2Q1,
SIX3, CD44, PRSS12, QSER1, COX10, DCUN1D2, ABHD14A-ACY1, SPG7, ACTR1B, BAALC, EFEMP2, NR2C2, TLE4, MACC1, ZNF684, PRR3, CALB1, CLECL1, EXTL1, RETREG3, PNKD, ASPRV1, MBOAT1, MAGT1, C5AR2,
DHX58, CCDC9, ALCAM, ERLIN2, MASTL, CDHR2, AMD1, COL25A1, ZBTB14, KIF22, PRRC1, CCDC93, ZEB2, TTF1, SURF4, YKT6, ISL1, ENPP4, MAPK8IP3, SH3GLB2, NUCB2, ADO, E4F1, PRRC2B, SUCLG2,
CDC34, SFXN1, ANXA1, CAMP, POLR3D, PUM2, TMEM44, ZSWIM4, TRDV3, LAMC2, INTS8, ZFP37, FAM184A, NFIL3, PHB1, TLN1, ADGRE5, RIOK1, POU6F1, IZUMO4, WDR88, GDF15, LCLAT1, DAGLB, PPP1CB,
NTRK1, GRIK5, CLDN23, HOXA9, TMEM175, CSTF1, SLC39A13, SAFB2, ADHFE1, PHIP, DPH7, LPCAT3, LAMTOR4, CDKN2C, MALT1, MIER2, AGA, CCR5, SELENOF, MTNAP1, NEU4, RTN4R, SOX10, ZNFX1, CHEK1,
NUMB, PLXNB1, REPIN1, CCDC186, PRR14, ZNF518B, KANSL1, UFL1, RELL1, RBBP5, SP3, COQ7, TET3, OGFOD2, PLPP5, SHC1, PECR, ERP29, MIF, NQO2, LRRC23, SAMD4B, PEX10, CNOT9, GALK2,
DERL1, TOP3A, AKAP1, RFX5, THAP3, PLCL2, TOE1, ASPHD2, PLA2G6, TM9SF3, C21orf91, DMXL2, TMEM114, ASDURF, RUNX3, TRPM7, PAX6, DAP3, GGT1, ALDH3A2, NTAQ1, FCN1, MIMS1, RSRP1, MAP7D1,
ITSN2, TTC33, PHAX, NFU1, TOMM6, RAB27A, COG5, SRCAP, ZNF641, CRACDL, ATP5F1D, IQGAP1, IGHE, EEF2KMT, ERI2, DPY19L4, RBM25, LRRFIP1, AIFM1, NPC1, ARL5A, LOX, CLEC2B, DAG1, AP5Z1,
SRP9, PERP, HIGD2B, NPDC1, SOD1, USP38, ENTPD4, SHC4, ATG3, HNRNPA0, RPS4Y1, EIF5B, PYGM, ZNF558, PIGL, MTFR2, ATG10, CKMT2, EIF3M, G3BP1, SF3A3, CINP, SPRR4, HMGN2, OXCT1,
CALU, TCEA2, TMEM169, FGD4, B3GNT2, FOXA1, PEX11A, ZNF830, JMY, ZNF284, MAP4K3, DCAF11, LPGAT1, TBC1D8, HMGCR, ZNF324B, INO80B-WBP1, MAP3K7, ARHGEF28, TRIB1, CTSA, SYK, IPO13, MRE11, YWHAH,
MAP4K1, RNF144B, CHIC2, ABCC1, TMEM164, CST7, POLR1B, FAM168A, TLCD3A, BPNT1, RPS10-NUDT3, ORAI2, PIGX, POLR2D, NDUFA5, TUBA4A, TNRC6A, TRIM58, RAC1, ITGB3BP, CASS4, LAMA3, PSTPIP1, SP140, MTFMT,
ZBTB7C, KLHL22, MPP3, INPP5A, ISY1, DHX15, ARFGEF2, DNM3, RPS16, ODAD3, MFSD12, RXRA, UBAP2L, MRPL10, MRPL20, OSBPL7, PCK2, GPR68, MARF1, ARID3B, GRK3, TBC1D25, ZC3H7A, NPM1, SLC30A4,
TRPM3, SYN1, AMOTL2, ANKRD46, ADGRG1, IGLV7-46, FBXL8, RTN2, CEP128, MPLKIP, DEF8, MAP2, AGK, EIF4G2, MED30, GFI1, PRKACB, STARD9, GNS, EGLN3, COL7A1, DNAJB6, RNMT, SKIC2, PSMB8,
GZF1, MRTO4, PIDD1, RPL7L1, DXO, SMC6, CDK4, WDR27, GLG1, RALB, PCDH1, ZFP36L1, VASH1, SART1, PAFAH1B3, TIMM50, SAT1, CADM2, CEP131, WDR62, PTPDC1, LIG3, JKAMP, CDC37L1, POTEH,
GAN, PKD2, PSME3, TOM1L2, DCK, MRPL3, USP43, TRAF3IP2, TP53BP2, ZMYM2, CLEC16A, STX11, UBE2G2, CCDC117, GRM7, BBS9, SNAP23, PDS5B, GUCD1, MRPS18B, GHRL, ADAP1, SMIM8, MUS81, PAK4,
EHHADH, PIH1D1, ZNF10, MAP3K10, TNNT3, PAFAH1B1, KCNH1, BAIAP3, KIAA1328, PANX1, NOTCH1, ANKHD1, MAPK8IP2, AKTIP, ZNF326, ZDHHC22, TMEM205, METRNL, STYK1, DNAI4, BAD, PHF1, CLUH, CEACAM7, ACCS,
NAIF1, TTC9C, ARID1B, FUCA1, SPATS1, LINGO1, KIF15, STX4, NEMP1, IRS2, CFDP1, RPL13, CSF1R, KLRC3, GOSR2, TMEM273, GLDN, LBX2, SUMF2, RRAGA, TM2D1, TBC1D2B, ATP5PF, CDV3, IL4I1,
SDE2, COX6C, MBOAT4, OSBP2, HAVCR2, STX3, DNASE1, MYO18A, DELE1, ATF3, TRMT1, MED23, SPECC1, CTSK, TTC21A, SVIL, FCF1, WBP4, ELAVL4, H2BC5, PLA2G4A, EIF1B, ZNF148, SLAIN2, HECTD3,
GMFB, MYL6B, RTN4RL2, AK8, GRAMD1A, ZBTB4, DGKZ, TRIP10, TPRN, DNAJB11, DPM1, TBPL1, SC5D, FAF1, PML, C1orf35, RPS8, GIPR, HIPK2, NMRK1, STRN3, SRPK1, LGALS2, KLF16, CLOCK,
ACR, MACF1, MDFIC, SUMO3, DOCK9, SACS, PRDX5, COL19A1, TGIF2-RAB5IF, CLDN16, TMEM68, ALKBH4, CIB2, CC2D2A, EMC1, BIRC3, ZNF354B, NDST2, GTF2H2C, NREP, AKAP5, TAF4B, RPL19, ZFAND6, TTYH3,
LHFPL4, MRNIP, CLN6, TMEM116, EXOSC6, GPAT4, SNUPN, ZDHHC16, SPTBN1, SBF2, KAT6A, CLDN34, NUDT21, PDE2A, WSB2, RPAP3, ADCY3, BCORL1, DOCK10, RAG2, ARPC5, LSM3, FUT4, CRBN, SLC47A1,
KCNG3, THAP9, LACTB2, XRCC6, EIF2S1, TREM1, GTPBP10, NCOA3, KCTD18, LRBA, FAM13B, FOXM1, ZNF607, NKIRAS2, AP2S1, NME7, SMCR8, GNPNAT1, NAA35, PRKAR2A, WEE1, CABIN1, TRUB2, SHISAL2B, ARRB1,
CA8, COASY, MT-ND1, WDR41, KCNAB2, NBPF9, KCTD3, LSM8, P2RX4, AASDH, CTSG, TRMT11, EXD1, STUM, C11orf21, KLHL27, ZFYVE9, SRSF1, SUZ12, TRIM44, CSAD, UBE2G1, HSD17B12, DLG1, ANKRD11,
ADCY8, RPL27A, RNPS1, FBXO22, PTPN4, ACAA1, FRG1, NFKB2, KLHL5, OCEL1, SLBP, UNK, IFNA2, CCDC28A, METTL21A, SCYL2, GLI1, STX16-NPEPL1, SNIP1, DAD1, IL18RAP, EVI2A, PRSS27, INKA1, ZNF436,
PLEK, HIC1, TOLLIP, MRPS12, MORF4L1, CAMKK2, HAND2, FOXO1, TRIQK, CAP1, SPIN4, ZNF165, RASGRP3, SERPINB6, USP17L24, WDR35, HGSNAT, HNMT, LST1, MYL6, FANCD2, CCR3, TSPOAP1, HSDL1, ERBIN,
PPP1R11, MICAL3, FAM171B, HYCC1, PRKRIP1, PIBF1, MLX, PWP1, DIP2A, IFIT3, MCMBP, MIDN, THNSL1, SNX3, PDZD7, IGSF23, TMEM79, NARS1, NIPA2, ZNF532, BHLHE41, KAT2A, CMIP, THOC1, TMED5,
ACVR1, TEC, WNT2B, CELA2A, UNC119, NDRG3, STK32B, RAB17, C15orf61, CATSPER4, TM9SF4, RIBC1, TRIM68, OSER1, RPP21, RPL39L, SNX14, RASGEF1C, VRK2, NAA30, ZC3H12A, MAN1A1, MYL12B, GM2A, MARK4,
TTC13, TNFAIP8, DCXR, MOB1B, KCTD6, PINK1, COMMD8, CADPS2, TWF2, HELQ, CZIB, WSB1, SLC25A24, NECAB3, RBM4B, CDK19, CSK, INTS4, NR1H3, TMEM50B, CYP26A1, TICAM2, LIG1, GPIHBP1, JAK1,
CXXC5, TAF12, YWHAQ, PGAP2, AP1B1, SLC25A12, CEP85L, FIRRM, DUX4, MRPS24, REXO2, NOSTRIN, CAPS2, CGGBP1, STT3B, PDPK1, ZNF324, TFAP2A, SKAP2, EGFL7, LILRA4, CHD3, NPHP1, SMYD3, ZNF587B,
MYLIP, LGALS1, KRI1, INPPL1, ADGRE2, CSGALNACT2, PRDM4, KEL, CKS1B, SMG6, MYO1E, CRABP1, NDUFS2, VCPIP1, MFRP, ZNF419, CD48, PDLIM1, CUTA, WASHC4, WDR83, TOX4, SPPL2C, TAOK2, STAT1,
IFI27L1, TIMM23B, PIK3CD, WNK1, NANOS3, SIKE1, ZNF705EP, ALDH18A1, ZNF224, TPK1, MDH1, MRPL33, NRSN2, DDX18, NOLC1, INTS10, TK2, SMAGP, PI4KA, TMPPE, DAZAP2, WASHC5, DMP1, RD3, IMPA2,
SCP2, FASTK, CCDC7, MRPS2, FOXB1, DLL4, SLC7A4, SEMA5B, STK31, SLC37A1, CEBPD, ESAM, CYB5B, DYNC2H1, TTC22, P2RX5, VEZT, UBTD1, DIPK2A, CSNK1E, SLC35E4, RWDD3, AKAP9, ZNF710, EDC3,
SPPL2A, SIGLEC12, DOC2A, SPAST, LYPLA1, HCK, CD99L2, EIF4EBP2, KLHL20, BRI3BP, HNF4G, STK38L, RNF26, APLP2, ANKRD63, CMTM7, ASF1A, SLC2A11, TRMU, MPST, HDHD2, ABCF1, CMTM8, ECHDC1, LAPTM4B,
SPEF2, CARS2, METTL8, LSM10, EIF4EBP1, DRD3, TRAV8-4, FDX1, COMMD4, HEYL, PIKFYVE, ASB3, GSKIP, CA13, SET, ZNF839, OXLD1, MBNL1, DHX9, SRP54, LGALSL, CHAF1B, LIF, SLC7A7, PITX1,
SSR1, ITPR2, ZNF232, GFOD2, ANTKMT, ROMO1, SLC35E1, IKZF2, C8orf88, MRPL42, ZXDC, EHD2, PIAS1, SLC18A1, H4C1, AZU1, TBC1D23, SEMA7A, ARL2BP, FLT4, MYO1C, USP16, DNAAF19, SECISBP2L, FAM24B,
MARK3, CDH23, NUFIP2, MORN5, TNFRSF9, UBL5, SYT8, RFESD, FOS, AP3D1, RGS18, EIF6, ITGB7, FCHO2, MS4A3, CDK14, UROS, ZNF333, COMT, ARHGEF10, C20orf96, TMT1A, TEX2, PGAM5, NOP9,
SBNO1, NEK5, NLRP1, SNAPC3, CAMK1D, AMN1, TRAF1, KALRN, CEP192, NOMO2, DYNC1LI1, TRAFD1, TOMM20, TARBP1, FKRP, PLEKHA7, NDUFAF7, RAB39B, RSU1, TRAV18, UBE2M, CPLANE2, TREML1, KLF3, PNLIPRP1,
UTP14A, TMEM259, PDCD4, ZC3H10, CDC40, SGO1, GPS1, TBC1D22A, SNRNP35, CLEC11A, NRROS, GNA15, DMAC2, FBXL19, ZNF768, KLC1, SPAAR, MORC3, ATP6V1B2, TMEM167A, DTD1, SPAG16, IKBKG, DEDD, CUL7,
WAS, CCDC142, ZNF623, TNPO3, DUSP11, RBBP6, MED17, MAK16, SLC2A4RG, LTO1, EPM2A, MTHFSD, DNAJC4, CYTH2, PARK7, SRPRB, RAB40B, FHDC1, TRIM66, SETD9, ESD, XXYLT1, FBXL12, DBR1, YPEL1,
RB1, LTB4R2, ONECUT3, DNM1L, GAPDH, RAB7A, R3HCC1, FZD4, CHCHD6, CCZ1, MLH1, AMPD2, NEBL, PSMG3, DCLRE1C, RPS6, TBKBP1, TNKS, GOLT1B, PSMD8, C2CD2L, FBXO8, LMAN1, EIF2B5, TEX14,
SARNP, TMEM156, EPN1, SLC25A36, HMG20A, ODF2, HMGB3, CD82, CEP41, NUP43, SLC2A1, ATRN, POLR3GL, BCL2L12, MCTP1, ALDH8A1, TLX1, ABI3, CD47, CPEB2, RAB4A, WDR36, APOBEC3C, MFAP1, RNF10,
SEC61B, RGS12, MAFA, SLIT2, UCHL5, BTG3, ZBTB16, C2orf68, N4BP3, RESF1, KIF21A, CBY1, RAP1GDS1, MAPK12, DSE, SLC35F5, GCLM, RAB32, KRT36, VPS45, CD300C, TBCB, TNFAIP3, MKRN2, PLEKHF1,
BCKDHA, ST6GALNAC1, C11orf98, CHD9, PELO, IRAK2, MAML2, KIF27, PLAA, GOLGA8B, CTSS, LHX4, GLT1D1, ZNF235, NUP98, RUSC2, BLVRB, PSMA4, ATP6AP1, BUB1, C4orf33, TRIM46, ARHGAP11B, RAD17, PLCG2,
MPV17, OSBP, NCAPD2, VASP, HNRNPUL1, SMARCD2, IDH3B, PRPS1, ZNF18, CDK17, HROB, CLNK, CDIP1, FBXW8, SEPTIN9, CCR1, DHX30, BBS1, ZG16B, CENPX, TAPBP, PIEZO1, SLC38A2, HERPUD2, ANK2,
FAM151B, NUDCD1, ILRUN, PLAC8, PSMB9, AFAP1L1, LPP, MTURN, FMC1, SENP1, FADS1, KCTD8, DYNC1I1, MPZL1, RNF123, MLLT3, GPS2, CDK5, CD101, HDAC11, HHEX, VPREB1, KSR1, INPP5K, DNAAF11,
GALNT11, SNRPB, SF3B3, INAVA, DBT, GNAQ, MTO1, PRKACA, ARIH1, NDUFB5, DCUN1D5, OSBPL1A, PNRC2, VPS51, PIK3C2B, CENPF, BLM, TTLL5, PABPN1, CTDNEP1, CCDC152, CRIPAK, MECR, HAUS6, GBA1,
NT5DC4, C1orf216, PDP2, GFI1B, THBS1, PTK2, TUBA1C, HINT1, ZNF81, ENTPD8, NDFIP1, AGGF1, RPL4, BCS1L
